1-acylglycerol-3-phosphate O-acyltransferase activity
Candida albicans SC5314, Gene Ontology annotations

Catalysis of the reaction: acyl-CoA + 1-acyl-sn-glycerol-3-phosphate = CoA + 1,2-diacyl-sn-glycerol-3-phosphate.

Identifier: GO:0003841
Synonyms: 1-acyl-sn-glycerol-3-phosphate acyltransferase activity; lysophosphatidate acyltransferase activity
Parent terms: is a acylglycerol O-acyltransferase activity; is a lysophosphatidic acid acyltransferase activity
Aspect: molecular function
Evidence codes: IBA biological aspect of ancestor; IDA direct assay; IMP mutant phenotype

Genes annotated directly (2):
- SLC1 (1-acylglycerol-3-phosphate O-acyltransferase): enables, IBA
- LPT1 (lysophospholipid acyltransferase): enables, IDA PMID:24406902; IMP PMID:24406902; IBA
